MP:0012431 increased lymphoma incidence
Mus musculus, Enrichr library MGI Mammalian Phenotype 2017

Set type: genes associated with a phenotype

Genes (88):
Hic1, Eaf2, Ski, Mcm4, Sod2, Fasl, Trp73, Mlh1, Tnk1, Terc, Rint1, Apex1, Ptch1, Cul9, Pold1, Sptbn1, Bad, Srpx, Bap1, Becn1, Kras, Rassf1, Ifng, Atm, Tmprss11d,
Pole, Nme1, E2f1, Pten, Chfr, Atad5, Cdkn2a, Chd2, Ssbp2, Tusc2, Nf1, Tsil, Irf8, Brca1, Bub1, Aurka, Cdc20, Stag1, Flcn, Prdx1, Exo1, Brip1, Tgfbi, Lzts1, Plk1,
Myh14, Bin3, Pinx1, Lig1, Ikzf1, Bub1b, Trim37, Rpa1, Per2, Trim62, Slc33a1, Nbn, Msh6, Msh2, TP53BP2, Rbm38, Smurf2, Recql4, Rbbp8, Brca2, Nf2, Gpx7, S100a4, Fbxo4, Rnf8,
Pml, Robo1, Met, Mdm2, Fhit, Trp53bp1, Rad50, Pms2, Ncoa3, Prdm2, Irf1, Blm, Sav1
